Organism: Homo sapiens
Source: Enrichr library Rummagene transcription factors
Set type: gene sets mined from supplementary tables of open-access papers
Resource: https://rummagene.com/

Genes (106):
AADAT, ABHD11, ADSS2, AGO4, ALAS1, ARHGEF26, AUNIP, BACE2, BASP1, BCL9, BOD1L1, BRAF, BTF3L4, CCDC136, CCDC14, CENPK, CHCHD2, CHCHD2P9, CLASP2, CLK2, COXFA4, CRABP2, CSDE1, CTTNBP2NL, CXADR,
DAB1, DBT, DLG1, DMAP1, DMTF1, EIF4E, ENAH, ETV5, F11R, GART, GIPC2, GRPEL1, HDAC1, HPCA, HPSE, IL17RD, KAZN, KIF15, KLF3, KLHL24, KMT2C, KMT2E, KYAT3, LARP7, LYPLA2,
MAEA, MDM4, MED18, MOSPD3, MRPL20, NDUFC1, NFYC, NSL1, NTPCR, NUP155, PARP8, PDCD10, PDE4B, PER3, PHLDB2, PIK3CA, POGZ, POU2F1, PRDX6, PRKAR2A, PSRC1, PTCD2, PUM1, RAPGEF5, RASA2,
RNF2, RPL15, RPL22, RPL5, RPRD2, SEMA3B, SFRP2, SH2B2, SLC30A9, SMARCC1, SURF6, TARDBP, TCTA, TMED4, TMEM165, TMEM69, TOPBP1, TRIM61, TRIP13, TSPAN12, UBA3, UBAP2L, UBE2T, UBR4, UTP11,
VGLL4, WDR91, WIPI2, ZDHHC18, ZNF746, ZSCAN21

Gene list: PMC8390679-41467 2021 25186 MOESM5 ESM.xlsx-KDM5B-Unnamed 4 KDM5B
Study: PMC8390679
